abnormal startle reflex
Rattus norvegicus, Rat Genome Database, Mammalian Phenotype annotations

aberrant threshold or reflex response to variable stimuli, often auditory; usually measured by amplitude of whole body flinch

Identifier: MP:0001486
Parent terms: is a abnormal reflex
Child terms with annotated genes: increased startle reflex (4); decreased startle reflex (2)

Genes whose perturbation gives this phenotype (1):
- Fmr1 (fragile X messenger ribonucleoprotein 1): PMID:32144356

Further genes annotated to more specific terms (6):
- Adgrl3 (adhesion G protein-coupled receptor L3)
- Bace1 (beta-secretase 1)
- Cntnap2 (contactin associated protein 2)
- Ngly1 (N-glycanase 1)
- Nrg1 (neuregulin 1)
- Nrxn1 (neurexin 1)
